delayed gross motor development
Homo sapiens, Harmonizome dataset HPO Gene-Disease Associations

A type of motor delay characterized by an delay in acquiring the ability to control the large muscles of the body for walking, running, sitting, and crawling. (Human Phenotype Ontology, HP_0002194)

Link: http://compbio.charite.de/hpoweb/showterm?id=HP:0002194
Set type: phenotype
Association: gene-phenotype associations by mapping disease genes to disease phenotypes
Measurement: association by data aggregation

Genes (21):
BMP1, CFL2, CHST3, CNTNAP2, COL1A1, COL1A2, DLAT, DSE, FGF3, FKRP, FTSJ1, GALE, HARS1, HOXA1, NPHP1, PAK3, PTEN, SLC6A3, SUCLA2, TK2, TNNT1
